Organism: Homo sapiens
Source: Enrichr library Rummagene signatures
Set type: gene sets mined from supplementary tables of open-access papers
Resource: https://rummagene.com/

Labelled up (1160):
ZDHHC3, PSG6, MBOAT1, TMC6, LRRFIP1, TRIM29, SMC4, PRKCI, ARRDC2, NECTIN2, LIPH, GCNT2, P4HA1, EHF, CRABP2, NUAK1, GCNT3, EDNRA, MUC4, CYP2C9, F11R, BATF2, DMBT1, PARP14, IGFBP5,
SYTL2, TRIM59, MVP, AHR, CD55, KIAA1217, VASP, LGALS4, PLEK2, S100A11, HRH1, LMO7, ADORA2B, SPRR1B, LAMA3, KIF2C, PELI1, N4BP1, PLEKHA6, SACK1H, DNTTIP1, SACK1B, PGM2L1, ANXA10, HS3ST1,
SLC6A14, CDH11, EFNB2, PSG4, PLPP2, ZMYND8, RNF128, TSPAN5, CAP1, AGR2, VILL, POC1B-GALNT4, ASPM, ITGA11, GBP1, CEACAM1, IRF6, LAMA4, LPAR5, KIF4B, PSG3, PBK, PXDN, MFGE8, CYP4F3,
DDX60, KRT8, ERI1, DLGAP5, SPINT1, SLC67A1, EPHX4, ELF4, PLAU, TMEM200A, FXYD3, HSD17B2, STRIP2, DDA1, PTPRR, FAM3D, KNL1, ICAM1, HNF4G, HPGD, CKLF, SKAP2, EPS8, PAK1, ITGB1,
SCD, PADI1, SCNN1A, PIEZO1, OASL, EDAR, CD109, PDZK1IP1, SLC5A1, LEF1, ANXA2, TCAIM, CTSE, CXCL14, COL17A1, CKS1B, MISP, PROM2, CMTM3, SPRR1A, GABRP, PARP3, SERPINH1, BCL2L1, CD2AP,
SGMS2, COTL1, HILPDA, STEAP1, ODAM, PTHLH, BAG1, KRT20, UBD, TCF7L2, KLF5, MELTF, COL1A1, CLTB, SLPI, TPX2, MYOF, EFHD2, GTSE1, NHS, RNF213, ETHE1, RUMY4, ID1, KCNN4,
AKAP1, CYP2B6, POSTN, PLXNB2, SINHCAF, PRRG4, SERPINB4, TGFBR1, EZH2, S100A16, GDA, SACK1D, ATP7B, TNFAIP2, ERO1A, MUC20, CALU, TTK, CEACAM6, BEAN1, MALL, USH1C, FEN1, PMAIP1, EPYC,
EPHA2, PRXL2B, FLNB, CCNB2, GFUS, FOXL1, OAS1, LYNX1, IL7, FOSL1, UHRF1, PAQR8, CXCL5, BCL2A1, SULF1, B3GALT5, JUP, GALNT3, SMS, KIF23, LBH, HSPA1B, CHEK1, CLIC1, NPC1L1,
CTTNBP2NL, ANO1, TRIM31, TNS4, PHACTR3, SOX4, ITGB4, ONECUT2, TFF3, LSR, ASF1B, LRP8, SH3RF2, KRT7, HELLS, TMEM44, LPP, COL9A2, KLF7, TFF1, CD47, ZNF365, LGR5, ALYREF, BIRC5,
PSG9, SUGCT, UBASH3B, PLBD1, EHD1, JPT1, GINS1, GPR35, LPCAT2, B4GALT5, UGT1A4, PRR5L, FRMD5, MMP1, RAB27B, IL20RB, CDK1, SDC4, NREP, DOCK5, TRIP10, CSTF2, DHCR7, NMI, PIK3C2B,
BAIAP2, APOL1, SPARC, MUC16, PCSK6, CAPG, FOXM1, DPYSL3, ASPH, CST6, SLC9B2, ZNF185, CCNB1, H1-0, FGFBP1, NETO2, CASK, ESRP1, HOXB7, LAMB3, CXCL1, TGFB1I1, B3GNT7, CAPN8, KCNE3,
IFIT1, ZBTB7C, ADAM28, KYNU, LMNB1, SLC6A20, H2AC4, PTTG2, SOX9, CSTB, ARL14, FOXF2, PNKD, CXCL6, GSTP1, ALOX5, CENPW, ASAP2, WFDC2, TNFSF11, EGLN3, MBOAT2, NOX4, RNF183, CLDN2,
OSBPL3, SLC44A2, TNFRSF11A, PLAC8, SLCO4A1, PNPLA3, CCL18, SULF2, ESPL1, RASSF7, IFI44L, TREM1, TRIM47, TRIM14, NAPRT, CDH2, ADGRE2, CORIN, BCL2L15, CENPU, TRPM4, CTSV, PTTG3P, SAMD12, CLDN18,
AHNAK2, ARHGAP42, MST1R, KPNA2, TMEM45B, COL10A1, EHBP1L1, ALDOA, HENMT1, RHPN2, BICD1, NPR3, TGFBI, EREG, BCAS1, VSIG10L, VCAN, DSG3, CDCA8, PPP2R2C, ACOT7, GDPD3, CABLES1, KCNK1, OSBPL10,
ALDH3B1, MMP12, CLDN1, ZWINT, CLDN23, AP1S3, DTL, ADGRG6, AKR1B10, CCND1, CYP2C18, SLC5A3, MPZL3, INHBA, HOXB3, IFIT1B, NADSYN1, S100A2, EPHB4, TXN, PRC1, AQP5, NME7, CRIP1, IFIT3,
CDCP1, PRR15, DOK4, PTPRF, FGD6, MUC3B, AMN, CEACAM7, LY75-CD302, PGK1, LRRC15, PDLIM3, KLHL7, PIAS3, BRIP1, ENO2, SPDEF, NDNF, ATP1B1, TK1, KRT23, PHF19, MUC5AC, CHMP4C, DGKH,
CLDN12, TNFSF15, KIF20A, ENDOD1, LGALS3BP, BUB1, SIM2, KCTD5, GPR87, FUT2BP, S100A6, CTSA, PFDN2, PLAUR, CDH3, LLGL2, EIF4E2, SERINC2, CDCA7, ARHGAP27, POF1B, STYK1, IFI27L2, GBP3, TUBA4A,
ANXA2P2, MEX3D, FOXD1, ISG20, TM4SF1, UBE2S, CDA, SORD, SLC35F2, KIF14, RRM2, ARPC1B, PTTG1, UBE2T, TM4SF4, CDKN2B, YWHAZ, ANP32E, TNFRSF21, PALLD, KRT6A, COL8A1, HSD17B6, PLS1, SERPINB2,
LDHA, TSPO, FDFT1, FN1, CXCL2, CYP2S1, TAGLN2, BMP4, SLC39A4, TAFA5, ARHGAP26, LRRC8A, ULBP3, STAMBPL1, FXYD5, ENO1, HEPH, PEDS1-UBE2V1, KIF13B, COL12A1, IFIT2, HMMR, LCK, HCAR2, CMPK2,
DEPDC1B, IL1RN, CYSTM1, TPI1, SLC1A1, FBP1, MDK, TACC3, MPZL2, MAL2, SHISA2, SPIRE2, LY75, CLIC3, RNF39, SLC22A3, PFKP, AMIGO2, TMC5, LYNX1-SLURP2, EXPH5, CDKN3, PNP, SPINK5, RHPN2P1,
WNT2, ABRACL, RUMY3, EZR, CTSL, SRD5A1, KRT16, KRT6C, RGS16, GSKIP, ERBB3, IGFL3, CLDN4, ALDOC, SLCO1B3, GBP2, TEAD3, TTC9, TUFT1, IGSF9, STIL, COL7A1, LRRN1, PON2, SLC6A6,
ITPR3, TMPRSS3, MYD88, OCLN, C1QTNF3, TACSTD2, ANKRD22, PARP4, TMPRSS4, COMP, CCL20, FANCI, NR1I2, RACGAP1, H2AC18, CENPF, IGFBP1, PSG8, ARL4A, SLC44A4, FZD2, LY6E, PSG1, BAIAP2L2, USP18,
ELOVL6, ADGRE5, AURKA, PTPN12, OLR1, HOXA10, IQGAP3, FUT2, MARCO, CXADR, DAPP1, BID, YOD1, SLC11A1, VNN1, FOSL2, MGAT4B, ANXA8L1, PHLDA2, COL8A2, AOC1, TRAF4, TRIM16, ANXA3, SIRAL1,
WNT5A, TPM2, MYH14, SMAGP, H2AC25, OIP5, MCM2, BORA, BAIAP2L1, SAMD9L, ADAMTSL4, BPGM, CCL3L1, NDE1, MYL9, RHOF, IL18, DNAJB1, LAD1, MUC13, EFNA5, PIGR, ECM1, TPBG, MUC3A,
AEBP1, MSMO1, SHROOM3, BIRC3, AGR3, PLD1, TNFRSF10B, RUVBL1, CDS1, DIO2, IHH, RALA, IRF7, PSMB9, CDH1, SHB, TRIM16L, MYO5B, AQP9, INPP4B, EPS8L2, XRCC4, LY6D, RUNX2, KLK6,
CEACAM21, CKAP2, HPSE, CKS2, CBLC, DUOXA2, SDC1, MROH6, MMP14, CKMT1A, STX1A, TNNI2, MIA, PLA2R1, PLEC, DOCK6, TMEM158, IFI27L1, B3GNT3, TM4SF5, FLNA, GREM1, MTFR2, LDLR, BACE2,
DNAJA4, SQLE, LRRC66, NAPEPLD, TFF2, VSIG2, ADM, HMGCS1, CYP2J2, CALD1, HDGF, GRHL1, PCDH7, KLK8, DHRS9, MPZL1, CALML4, CGN, STAT1, TGFA, PLPP4, IL2RG, NDC80, ATAD2, PTPRH,
ABLIM3, SLC16A1, OAS2, MCU, NBL1, ADAM10, EFNA4, ZNF703, SAPCD2, DKK1, LPCAT4, LIF, ALOX5AP, MACROD2, TNFRSF10C, AP1M2, CDCA3, GRP, PEDS1, IGFL4, SPINT2, SFN, UGT1A1, SGPP2, ATP8B1,
DHCR24, KLK10, TMSB10, DHFR2, EPSTI1, H2BC5, EDIL3, HOXC6, COL3A1, SULT1E1, SLC7A11, NCEH1, TNFRSF10D, SULT1B1, IL1RAP, PTGES, OPN3, CXCL3, BCL2L14, SERTAD4, PIK3C2G, TGM2, AP2B1, KLF4, DACT1,
GJB2, LMO4, ATP2C2, LDAF1, EFNA1, TMEM154, BCL10, HOPX, SOX11, PCLAF, TFCP2L1, CYBA, ARHGAP32, PRSS8, STK26, LRRC31, ATP11B, ANXA13, IFI44, ARL4C, SCO2, CD300LF, MICALL2, UPP1, GJB3,
ABTB2, AKR1C2, SMPD3, TYMP, COL5A2, ISG15, VSIG1, SPAG1, MAP4K4, ASL, SCEL, PPARG, CA9, CERS6, SFTA2, DGAT1, F5, TRIM15, ADAP1, DHFR, TRNP1, ITGA2, STING1, TNFRSF11B, TJP3,
TRAK1, P3H2, FHL2, IGF2BP2, TOP2A, SESTD1, SLC45A3, TPM4, DSC2, PHLDA1, UGT8, MKI67, SRPX2, SLC60A1, MICOS10-NBL1, GATA3, CENPM, E2F8, CCNA2, CLRN3, VGLL1, MXD1, XDH, KIF4A, THBS2,
ABHD2, GALNT6, REG4, CDC6, PSG7, IGF2BP3, CELSR1, GNA15, SLC4A11, IDH1, OLFM4, MACC1, CRACD, LGALS3, AGRN, ACTA2, GRTP1, MMP9, NT5E, RAB25, TTC22, EMP2, SLC35F6, CENPV, SPATS2L,
ABCC3, ELF3, KRT19, BMAL2, MX1, NCAPD2, GPX2, AKR1C4, SERPINA1, MTMR11, BIK, SALL4, TNFSF4, PPP1R3B, BST2, MUC5B, SBNO2, SLC37A1, KIAA0930, ADAMTS12, ANTXR1, SLC2A1, DPY19L1, INAVA, NCAPG,
PKP3, FSCN1, SCIN, SLFN13, ULBP2, LYZ, SLC6A8, SH3KBP1, PKM, CNIH4, ACP6, DST, SEMA3C, SLCO1B7, DUOX2, PPP1R14C, EFNA2, TTYH3, ARHGAP8, GPR39, RHBDL2, PYGB, CORO2A, OAS3, HKDC1,
EPS8L3, CEACAM5, APLP2, ABCG1, CRYBG2, CTHRC1, SMIM31, H2BC11, PTBP3, KIF18B, VDAC1, GALNT12, CDC42EP5, TNIK, XAF1, MICU1, ASPHD1, MS4A8, S100A4, DPP3, ADAM9, LOX, COL11A1, MYO1A, TOX3,
MELK, F2RL1, CANT1, RMI2, FBXO32, MICAL2, HCAR3, DIAPH3, IRAK2, ETNK1, MMP7, TFPI, BHLHE40, AKR1B15, SOSTDC1, ADAMTS2, CAPN5, HAS3, GAPDH, SLC26A9, ITGA3, MEGF6, DTX4, ZG16B, TMEM92,
CAMK2N1, GALE, CENPE, PARD6B, MUC1, CAPN9, SUCNR1, RNF19B, HS3ST3A1, MSLN, PLAT, NUF2, ANXA1, FERMT1, PRR11, CXCL10, SERPINB3, CKMT1B, CST3, TMEM54, SLC16A4, UGT1A5, ATP10B, CAPN12, MCEMP1,
ABHD17C, ADGRF1, S100A10, NCF2, LRP5, PSMB8, RUSC1, TNFAIP6, PLLP, TFPT, AGMAT, CXCR4, SULT1C2, CFL1, ANXA8, HOXB6, NAB1, GPRC5A, PTK6, FAR2, RHBDF1, BPIFB1, ARRDC1, HK2, CLDN7,
SRD5A3, TSPAN8, PERP, E2F7, PITX1, AKR1C1, NFE2L3, MAD2L1, OCIAD2, SLCO1B1, UGT1A3, SMIM5, KRT6B, RAN, SPOCK1, MMP11, IFI27, FA2H, ANLN, PROM1, CP, MUC17, TPRG1, H2AC19, TRIB2,
PPP1R13L, CDKN2A, SACK1E, KRT18, ECT2, ACSL5, TM4SF20, RUMY2, ADAM8, HHIP, GALNT4, RRAS, SLC24A3, H2AC8, CD9, TSPAN15, TTLL12, SLC44A1, PRDX1, PMEPA1, CSTA, APOL2, IFI35, SLCO3A1, TLCD1,
GALNT5, NET1, UBE2L6, HOXA3, SPRR3, VDR, SERPINB5, MLPH, CEP55, SLC7A7, ACTN1, PYCARD, BASP1, EPPK1, IGFBP3, ZNF827, FOXQ1, DEPDC1, CDH17, MCM4, RAB31, NUP62, CDHR2, CNNM4, ULBP1,
TGIF1, FAT1, ALDH3A1, PSCA, TYMS, IL1R2, TSPAN1, C1GALT1, TGFB1, HMGA2, MARCKSL1, KIF11, PTGS2, PDLIM7, GLI2, GOLM1, KLK7, ST6GALNAC1, RSAD2, SACK1A, CHST11, LAMC2, ST14, LOXL2, MOCOS,
TNNT1, DSG2, DNM2, NPC1, ADTRP, TMEM265, ASPHD2, HOXB2, CCL3, IGFL2, DKK3, AREG, EMB, UBE2C, COL5A1, NMU, SLFN11, PCDH1, EPHA4, APOBEC1, USP41P, RTP4, SCUBE3, MET, SDR16C5,
KIF26B, CYP2C19, COL1A2, LCN2, CCL3L3, CENPK, CEMIP, SLC16A5, ALAS1, KRT17, BGN, MGLL, RUMY1, TAP1, MECOM, TFAP2A, S100A14, RAPGEFL1, SHCBP1, ASS1, MAD1L1, NEK2, CYP3A5, ERBB2, HSPA1L,
TNFRSF10A, DUSP5, MUCL3, SPICE1, STEAP1B, KLF2, MYRF, MMP28, RAD51AP1, NECTIN4, PPL, AKR1C3, CCN4, SLC12A2, POU2F3, NT5DC2, NUSAP1, CD82, TRIP13, EPS8L1, SEMA4B, RAPH1, CDC20, HMGA1, SF3B4,
B4GALT4, ALS2CL, TMEM139, RASAL2, BPNT1, NQO1, EPB41L1, FAP, MX2, LEMD1

Gene set: PMC9643577-Table1.XLSX-Up-male-Unnamed 3
Study: PMC9643577
